# apical constriction

Organism: Bos taurus
Source: Gene Ontology annotations
Aspect: biological process
Evidence codes: IEA electronic annotation

The actin-mediated process that results in the contraction of the apical end of a polarized columnar epithelial cell.

Genes annotated directly (1):
- LUZP1 (leucine zipper protein 1): involved in, IEA

Identifier: GO:0003383
Parent terms: is a actin-mediated cell contraction; part of epithelial cell morphogenesis
